GO term: retinal binding
Species: Arabidopsis thaliana
Database: Gene Ontology annotations
Description: Binding to retinal, one of the forms of vitamin A. Retinal plays an important role in the visual process in most vertebrates, combining with opsins to form visual pigments in the retina.
Identifier: GO:0016918
Synonyms: retinaldehyde binding
Parent terms: is a retinoid binding; is a vitamin binding
Aspect: molecular function
Evidence codes: IDA direct assay

Genes annotated directly (1):
- TIL (temperature-induced lipocalin): enables, IDA PMID:34446443
